Signaling by ERBB2 in Cancer
Homo sapiens, Harmonizome dataset Reactome Pathways 2024

Link: https://reactome.org/PathwayBrowser/#/R-HSA-1227990
Set type: pathway
Association: protein-pathway associations from curated pathways
Measurement: association by literature curation

Genes (26):
- HBEGF (heparin binding EGF like growth factor)
- ERBB3 (erb-b2 receptor tyrosine kinase 3)
- EGFR (epidermal growth factor receptor)
- PIK3R1 (phosphoinositide-3-kinase regulatory subunit 1)
- PLCG1 (phospholipase C gamma 1)
- PTPN12 (protein tyrosine phosphatase non-receptor type 12)
- KRAS (KRas proto-oncogene, GTPase)
- NRG3 (neuregulin 3)
- NRAS (NRAS proto-oncogene, GTPase)
- ERBB4 (erb-b2 receptor tyrosine kinase 4)
- PIK3CA (phosphatidylinositol-4,5-bisphosphate 3-kinase catalytic subunit alpha)
- CDC37 (cell division cycle 37, HSP90 cochaperone)
- SHC1 (SHC adaptor protein 1)
- GRB2 (growth factor receptor bound protein 2)
- NRG1 (neuregulin 1)
- BTC (betacellulin)
- HRAS (HRas proto-oncogene, GTPase)
- HSP90AA1 (heat shock protein 90 alpha family class A member 1)
- SOS1 (SOS Ras/Rac guanine nucleotide exchange factor 1)
- GAB1 (GRB2 associated binding protein 1)
- EGF (epidermal growth factor)
- NRG2 (neuregulin 2)
- ERBIN (erbb2 interacting protein)
- NRG4 (neuregulin 4)
- EREG (epiregulin)
- ERBB2 (erb-b2 receptor tyrosine kinase 2)
